Disease: cortisone reductase deficiency 2
Species: Mus musculus
Database: Rat Genome Database disease ontology annotations
Description: A cortisone reductase deficiency that is characterized by a failure to regenerate cortisol via the enzyme 11-beta-hydroxysteroid dehydrogenase, resulting in ACTH-mediated adrenal hyperandrogenism, and has material basis in autosomal dominant inheritance of heterozygous mutation in the 11-beta-hydroxysteroid dehydrogenase type I (HSD11B1) gene on chromosome 1q32.
Identifier: DOID:0090140
Synonyms: CORTRD2; HSD11B1-RELATED CONDITION
Parent terms: is a autosomal dominant disease; is a cortisone reductase deficiency
Evidence codes: IAGP association of genotype and phenotype; ISO sequence orthology

Genes annotated directly (1):
- Hsd11b1 (hydroxysteroid 11-beta dehydrogenase 1): IAGP from MouseDO; ISO from OMIM
